RNA binding
Nakaseomyces glabratus CBS 138, Gene Ontology annotations

Binding to an RNA molecule or a portion thereof.

Identifier: GO:0003723
Parent terms: is a nucleic acid binding
Child terms with annotated genes: tRNA binding (10); RNA cap binding (3); double-stranded RNA binding (3); single-stranded RNA binding (9); mRNA binding (237); 7S RNA binding (2); snRNA binding (5); rRNA binding (14); snoRNA binding (5); ribonuclease P RNA binding (2); RNA stem-loop binding (1); pre-mRNA binding (1); telomerase RNA binding (1); lncRNA binding (1)
Aspect: molecular function
Evidence codes: IDA direct assay; IEA electronic annotation

Genes annotated directly (1):
- DSS1 (exoribonuclease II): enables, IDA PMID:29311576; IEA

Genes annotated directly: enables, IEA (126):
- CAGL0J07458g
- CAGL0I01826g
- CAGL0L04004g
- CAGL0L03806g
- CAGL0J03718g
- CAGL0F01023g
- CAGL0A00473g
- CAGL0J09592g
- CAGL0C04807g
- FRS1 (phenylalanine--tRNA ligase subunit beta)
- CAGL0L06226g
- CAGL0D05236g
- CAGL0H01441g
- CAGL0B02365g
- CAGL0F01045g
- CAGL0M12573g
- CAGL0J02200g
- CAGL0F09031g
- CAGL0K09460g
- CAGL0K03135g
- CAGL0C02563g
- CAGL0J06820g
- CAGL0L02277g
- CAGL0K07612g
- CAGL0M13893g
- CAGL0H02123g
- CAGL0J11220g
- CAGL0H03861g
- CAGL0K01991g
- CAGL0F08217g
- CAGL0A04213g
- CAGL0L05962g
- CAGL0H05775g
- CAGL0J05478g
- CAGL0H04763g
- CAGL0M09108g
- CAGL0L11198g
- CAGL0B00352g
- CAGL0I02266g
- CAGL0H05511g
- CAGL0I10989g
- CAGL0G05742g
- CAGL0K03729g
- CAGL0B04169g
- CAGL0M06501g
- CAGL0A02970g
- CAGL0B01881g
- CAGL0B01815g
- CAGL0H04675g
- CAGL0H02211g
- GLM5
- CDC33 (translation initiation factor eIF4E)
- CAGL0H03267g
- CAGL0J10670g
- CAGL0H08778g
- CAGL0D05412g
- CAGL0J11154g
- CAGL0K01485g
- CAGL0H10406g
- CAGL0D05544g
- CAGL0I08943g
- CAGL0G07953g
- CAGL0L07458g
- CAGL0E01023g
- CAGL0H02409g
- CAGL0K09768g
- CAGL0K07117g
- CAGL0I01430g
- CAGL0E06534g
- CAGL0H03685g
- CAGL0E05764g
- CAGL0C01419g
- PRO1
- CAGL0H00462g
- RML2 (mitochondrial 54S ribosomal protein uL2m)
- CAGL0H00869g
- CAGL0I02926g
- CAGL0J04928g
- CAGL0L12672g
- CAGL0A03278g
- CAGL0I08789g
- CAGL0H08976g
- CAGL0G07227g
- CAGL0F07073g
- CAGL0D04312g
- CAGL0G05511g
- CAGL0M03795g
- CAGL0K06655g
- CAGL0L09449g
- CAGL0M13761g
- CAGL0J02266g
- CAGL0K01859g
- CAGL0H07205g
- CAGL0G04037g
- CAGL0J09614g
- CAGL0J10208g
- SUI2 (translation initiation factor eIF2 subunit alpha)
- CAGL0F04257g
- CCA1 (tRNA adenylyltransferase)
- CAGL0C01529g
- PRT1 (translation initiation factor eIF3 core subunit b)
- CAGL0J10032g
- CAGL0L11792g
- PUB1 (Pub1p)
- CAGL0M05797g
- CAGL0E03960g
- CAGL0D06182g
- CAGL0D05896g
- CAGL0H07733g
- CAGL0D01166g
- RPB2 (DNA-directed RNA polymerase II subunit RPB2)
- CAGL0D02354g
- CAGL0J01914g
- CAGL0L08998g
- CAGL0D06314g
- CAGL0K01551g
- CAGL0M05775g
- SSD1 (mRNA-binding translational repressor SSD1)
- CAGL0M03619g
- RIB2 (bifunctional DRAP deaminase/tRNA pseudouridine synthase RIB2)
- CAGL0H04411g
- CAGL0G05401g
- CAGL0L05038g
- CAGL0L09735g
- CAGL0I05082g
- CAGL0H02717g

Further genes annotated to more specific terms (275):
CAGL0A04015g, CAGL0C03113g, CAGL0E05742g, CAGL0F01133g, CAGL0F04411g, CAGL0G03311g, CAGL0G03465g, CAGL0G05115g, CAGL0G10021g, CAGL0H02079g, CAGL0H04917g, CAGL0H08602g, CAGL0I01804g, CAGL0I04290g, CAGL0I06721g, CAGL0I07975g, CAGL0I09152g, CAGL0I09790g, CAGL0J05566g, CAGL0J05764g, CAGL0J06424g, CAGL0J10252g, CAGL0J10802g, CAGL0K00473g, CAGL0K02431g,
CAGL0K05049g, CAGL0K05555g, CAGL0K06215g, CAGL0K09922g, CAGL0L04026g, CAGL0L04598g, CAGL0L10516g, CAGL0L12606g, CAGL0M00874g, CAGL0M03861g, CAGL0M05159g, CAGL0M05423g, CAGL0M07513g, CAGL0M10329g, CAGL0M11836g, CTH2, FRS2, GCN2, RPL9A, RPL9B, tA(AGC)1, tA(AGC)10, tA(AGC)2, tA(AGC)3, tA(AGC)4,
tA(AGC)5, tA(AGC)6, tA(AGC)7, tA(AGC)8, tA(AGC)9, tA(UGC)1, tA(UGC)2, tA(UGC)3, tA(UGC)4, tA(UGC)5, tA(UGC)6mt, tC(GCA)1, tC(GCA)2, tC(GCA)3, tC(GCA)4mt, tD(GUC)1, tD(GUC)10mt, tD(GUC)2, tD(GUC)3, tD(GUC)4, tD(GUC)5, tD(GUC)6, tD(GUC)7, tD(GUC)8, tD(GUC)9,
tE(CUC)1, tE(CUC)2, tE(CUC)3, tE(UUC)1, tE(UUC)10mt, tE(UUC)2, tE(UUC)3, tE(UUC)4, tE(UUC)5, tE(UUC)6, tE(UUC)7, tE(UUC)8, tE(UUC)9, tF(GAA)1, tF(GAA)2, tF(GAA)3, tF(GAA)4, tF(GAA)5, tF(GAA)6, tF(GAA)7mt, tG(CCC)1, tG(GCC)1, tG(GCC)10, tG(GCC)11, tG(GCC)12,
tG(GCC)2, tG(GCC)3, tG(GCC)4, tG(GCC)5, tG(GCC)6, tG(GCC)7, tG(GCC)8, tG(GCC)9, tG(UCC)1, tG(UCC)2, tG(UCC)3mt, tH(GUG)1, tH(GUG)2, tH(GUG)3, tH(GUG)4, tH(GUG)5, tH(GUG)6, tH(GUG)7mt, tI(AAU)1, tI(AAU)2, tI(AAU)3, tI(AAU)4, tI(AAU)5, tI(AAU)6, tI(AAU)7,
tI(AAU)8, tI(AAU)9, tI(GAU)1mt, tI(UAU)1, tI(UAU)2, tK(CUU)1, tK(CUU)10, tK(CUU)11, tK(CUU)12, tK(CUU)2, tK(CUU)3, tK(CUU)4, tK(CUU)5, tK(CUU)6, tK(CUU)7, tK(CUU)8, tK(CUU)9, tK(UUU)1, tK(UUU)2, tK(UUU)3, tK(UUU)4mt, tL(CAA)1, tL(CAA)2, tL(CAA)3, tL(CAA)4,
tL(CAA)5, tL(CAA)6, tL(CAA)7, tL(CAA)8, tL(GAG)1, tL(UAA)1, tL(UAA)2, tL(UAA)3, tL(UAA)4mt, tL(UAG)1, tL(UAG)2, tL(UAG)3, tL(UAG)4, tM(CAU)1, tM(CAU)2, tM(CAU)3, tM(CAU)4, tM(CAU)5, tM(CAU)6, tM(CAU)7, tM(CAU)8mt, tM(CAU)9mt, tN(GUU)1, tN(GUU)10mt, tN(GUU)2,
tN(GUU)3, tN(GUU)4, tN(GUU)5, tN(GUU)6, tN(GUU)7, tN(GUU)8, tN(GUU)9, tP(AGG)1, tP(UGG)1, tP(UGG)2, tP(UGG)3, tP(UGG)4, tP(UGG)5, tP(UGG)6, tP(UGG)7, tP(UGG)8mt, tQ(CUG)1, tQ(CUG)2, tQ(UUG)1, tQ(UUG)2, tQ(UUG)3, tQ(UUG)4, tQ(UUG)5, tQ(UUG)6, tQ(UUG)7mt,
tR(ACG)1, tR(ACG)2, tR(ACG)3, tR(ACG)4, tR(CCG)1, tR(CCU)1, tR(UCU)1, tR(UCU)10mt, tR(UCU)2, tR(UCU)3, tR(UCU)4, tR(UCU)5, tR(UCU)6, tR(UCU)7, tR(UCU)8, tR(UCU)9, tS(AGA)1, tS(AGA)2, tS(AGA)3, tS(AGA)4, tS(AGA)5, tS(AGA)6, tS(AGA)7, tS(AGA)8, tS(AGA)9,
tS(CGA)1, tS(GCU)1, tS(GCU)2, tS(GCU)3, tS(GCU)4mt, tS(UGA)1, tS(UGA)2, tS(UGA)3mt, tT(AGU)1, tT(AGU)2, tT(AGU)3, tT(AGU)4, tT(AGU)5, tT(AGU)6, tT(AGU)7, tT(AGU)8, tT(AGU)9, tT(CGU)1, tT(UAG)1mt, tT(UGU)1, tT(UGU)2, tT(UGU)3, tT(UGU)4mt, tV(AAC)1, tV(AAC)10,
tV(AAC)2, tV(AAC)3, tV(AAC)4, tV(AAC)5, tV(AAC)6, tV(AAC)7, tV(AAC)8, tV(AAC)9, tV(CAC)1, tV(UAC)1, tV(UAC)2, tV(UAC)3mt, tW(CCA)1, tW(CCA)2, tW(CCA)3, tW(CCA)4, tW(CCA)5, tW(UCA)1mt, tY(GUA)1, tY(GUA)2, tY(GUA)3, tY(GUA)4, tY(GUA)5, tY(GUA)6, tY(GUA)7mt
